Disease: familial isolated arrhythmogenic right ventricular dysplasia
Species: Homo sapiens
Database: GenCC gene-disease validity submissions
Identifier: MONDO:0016342

Genes (1):
- DSC2 (desmocollin 2): definitive (autosomal dominant, ClinGen) PMID:7711832 PMID:17033975
